Organism: Homo sapiens
Source: Human Phenotype Ontology gene annotations

Genes with this phenotype in their diseases (2):
- CWC27 (CWC27 spliceosome associated cyclophilin): Brachydactyly-short stature-retinitis pigmentosa syndrome (ORPHA:166035, occasional)
- UBE2A (ubiquitin conjugating enzyme E2 A): X-linked intellectual disability, Nascimento type (ORPHA:163956, occasional)

Further genes annotated to more specific terms (96):
- ACVR2B (activin A receptor type 2B)
- ADH5 (alcohol dehydrogenase 5 (class III), chi polypeptide)
- ALPK3 (alpha kinase 3)
- ATN1 (atrophin 1)
- BAP1 (BRCA1 associated deubiquitinase 1)
- BRWD1 (bromodomain and WD repeat domain containing 1)
- CCDC39 (coiled-coil domain 39 molecular ruler complex subunit)
- CCDC40 (coiled-coil domain 40 molecular ruler complex subunit)
- CCNO (cyclin O)
- CFAP221 (cilia and flagella associated protein 221)
- CFAP298 (cilia and flagella associated protein 298)
- CFAP300 (cilia and flagella associated protein 300)
- CFAP74 (cilia and flagella associated protein 74)
- CFC1 (cryptic, EGF-CFC family member 1)
- CIROP (ciliated left-right organizer metallopeptidase)
- CIROZ (ciliated left-right organizer protein containing ZP-N domains)
- CLXN (calaxin)
- CREBBP (CREB binding lysine acetyltransferase)
- DAW1 (dynein assembly factor with WD repeats 1)
- DNAAF1 (dynein axonemal assembly factor 1)
- DNAAF11 (dynein axonemal assembly factor 11)
- DNAAF19 (dynein axonemal assembly factor 19)
- DNAAF2 (dynein axonemal assembly factor 2)
- DNAAF3 (dynein axonemal assembly factor 3)
- DNAAF4 (dynein axonemal assembly factor 4)
- DNAAF5 (dynein axonemal assembly factor 5)
- DNAAF6 (dynein axonemal assembly factor 6)
- DNAH1 (dynein axonemal heavy chain 1)
- DNAH11 (dynein axonemal heavy chain 11)
- DNAH5 (dynein axonemal heavy chain 5)
- DNAH7 (dynein axonemal heavy chain 7)
- DNAH9 (dynein axonemal heavy chain 9)
- DNAI1 (dynein axonemal intermediate chain 1)
- DNAI2 (dynein axonemal intermediate chain 2)
- DNAJB13 (DnaJ heat shock protein family (Hsp40) member B13)
- DNAL1 (dynein axonemal light chain 1)
- DOT1L (DOT1 like histone lysine methyltransferase)
- DRC1 (dynein regulatory complex subunit 1)
- DRC2 (dynein regulatory complex subunit 2)
- DRC4 (dynein regulatory complex subunit 4)
- EP300 (EP300 lysine acetyltransferase)
- ERCC8 (ERCC excision repair 8, CSA ubiquitin ligase complex subunit)
- FADD (Fas associated via death domain)
- FOXF1 (forkhead box F1)
- FOXJ1 (forkhead box J1)
- GAS2L2 (growth arrest specific 2 like 2)
- GNB2 (G protein subunit beta 2)
- HYAL2 (hyaluronidase 2)
- HYDIN (HYDIN axonemal central pair apparatus protein)
- KDM3B (lysine demethylase 3B)
- KDM6B (lysine demethylase 6B)
- LRPPRC (leucine rich pentatricopeptide repeat containing)
- LRRC56 (leucine rich repeat containing 56)
- MCIDAS (multiciliate differentiation and DNA synthesis associated cell cycle protein)
- MED25 (mediator complex subunit 25)
- MID1 (midline 1)
- MMP21 (matrix metallopeptidase 21)
- NCAPG2 (non-SMC condensin II complex subunit G2)
- NEK10 (NIMA related kinase 10)
- NME5 (NME/NM23 family member 5)
- NME8 (NME/NM23 family member 8)
- ODAD1 (outer dynein arm docking complex subunit 1)
- ODAD2 (outer dynein arm docking complex subunit 2)
- ODAD3 (outer dynein arm docking complex subunit 3)
- ODAD4 (outer dynein arm docking complex subunit 4)
- OFD1 (OFD1 centriole and centriolar satellite protein)
- PLXND1 (plexin D1)
- PRKACB (protein kinase cAMP-activated catalytic subunit beta)
- PRKCD (protein kinase C delta)
- RAI1 (retinoic acid induced 1)
- RBM10 (RNA binding motif protein 10)
- RNU5B-1 (RNA, U5B small nuclear 1)
- RPGR (retinitis pigmentosa GTPase regulator)
- RSPH1 (radial spoke head component 1)
- RSPH3 (radial spoke head 3)
- RSPH4A (radial spoke head component 4A)
- RSPH9 (radial spoke head component 9)
- SLC29A3 (solute carrier family 29 member 3)
- SMAD2 (SMAD family member 2)
- SMG8 (SMG8 nonsense mediated mRNA decay factor)
- SMOC1 (SPARC related modular calcium binding 1)
- SOX17 (SRY-box transcription factor 17)
- SPAG1 (sperm associated antigen 1)
- SPEF2 (sperm flagellar and cilia associated 2)
- SRCAP (Snf2 related CREBBP activator protein)
- STK36 (serine/threonine kinase 36)
- TBX5 (T-box transcription factor 5)
- TM2D3 (TM2 domain containing 3)
- TMEM260 (transmembrane protein 260)
- TTC12 (tetratricopeptide repeat domain 12)
- UGGT1 (UDP-glucose glycoprotein glucosyltransferase 1)
- UQCRFS1 (ubiquinol-cytochrome c reductase, Rieske iron-sulfur polypeptide 1)
- WT1 (WT1 transcription factor)
- ZIC3 (Zic family zinc finger 3)
- ZMYND10 (zinc finger MYND-type containing 10)
- ZNF699 (zinc finger protein 699)

Phenotype: Abnormal vena cava morphology
An abnormality of the structure of the veins that return deoxygenated blood from the body into the heart, i.e., the superior vena cava and the inferior vena cava.
Identifier: HP:0005345
Parent terms: is a Abnormal venous morphology; is a Abnormal morphology of the great vessels
Child terms with annotated genes: Abnormal superior vena cava morphology (93); Abnormal inferior vena cava morphology (59)
